Organism: Homo sapiens
Source: ChEA3, ENCODE ChIP-seq library
Content: genes bound by the factor in one ENCODE ChIP-seq experiment

Putative targets (1349):
AAK1, ABCB10, ABCC11, ABCG5, ABCG8, ABHD17B, ACAD10, ACAD8, ACADM, ACBD3, ACO2, ACOT8, ACSF3, ACTR2, ACTR8, ADAT3, ADCY6, ADGRF3, ADSL, AFG1L, AFG2A, AGPS, AGT, AHCYL1, AHSA1,
AIDA, AIMP2, AK2, AK4, AKAP10, AKAP17A, ALG11, ALG14, ALG2, ALG8, ALKBH1, ALLC, ALYREF, ANAPC11, ANKHD1, ANKHD1-EIF4EBP3, ANKIB1, ANKRD28, ANKS3, ANPEP, ANTXR1, AP1B1, AP3S2, AP4B1, AP5Z1,
APBB2, ARCN1, AREL1, ARFRP1, ARHGDIA, ARHGEF18, ARIH2, ARL6IP1, ARL6IP6, ARPP19, ARSK, ASAH1, ASB1, ASB3, ASB7, ASB8, ASCC2, ASXL1, ATAD1, ATF6B, ATG16L1, ATG4B, ATP11A, ATP13A1, ATP5ME,
ATP5MF, ATP5MF-PTCD1, ATP5PF, ATP6V1A, ATP6V1D, ATP7B, ATPSCKMT, AUP1, AURKA, AURKAIP1, B3GALNT2, B4GALT1, B4GALT4, BABAM2, BANF1, BATF2, BAZ1B, BCAS3, BCCIP, BCL10, BCL2L13, BCL7B, BHLHA15, BIRC6, BLOC1S5,
BLOC1S5-TXNDC5, BLZF1, BNIP2, BOD1L1, BOLA3, BOLA3-DT, BORA, BPNT2, BRAP, BRD3OS, BRD8, BRD9, BROX, BSDC1, BUB3, BUD31, C2CD5, C8G, CA6, CAB39L, CALCOCO1, CALR3, CAND1, CAPZB, CARF,
CASC2, CASP8, CASP9, CCAR2, CCDC12, CCDC137, CCDC142, CCDC146, CCDC25, CCDC43, CCDC47, CCDC51, CCDC57, CCDC59, CCDC71, CCDC77, CCNL2, CCNT1, CCNT2, CCT5, CCT8, CCZ1, CCZ1B, CD2BP2, CD8A,
CDC123, CDC25A, CDC26, CDC45, CDCA3, CDK11A, CDK11B, CDK5RAP1, CDK5RAP2, CDKL3, CDKN2D, CDS2, CENATAC, CENPQ, CEP170B, CEP41, CEP95, CFL1P1, CGGBP1, CHCHD1, CHCHD2, CHCHD4, CHMP1A, CHMP3, CHMP4B,
CHPF, CHRNA4, CHTF8, CIAO1, CIMAP1B, CIRSR, CKS1B, CLASP1, CLASRP, CLCN3, CLNS1A, CLPX, CLSPN, CLUH, CNOT10, CNOT2, CNOT8, CNOT9, CNST, COASY, COG3, COMMD10, COMMD3, COMMD3-BMI1, COPS4,
COPS7B, COQ6, COQ7, COX10, COX15, COX16, COX17, COX18, COX19, COX4I1, COX7A2, CPEB3, CPPED1, CPSF2, CPSF4, CRADD, CREM, CRTC2, CRY2, CSAD, CSNK1G1, CSTF1, CSTF3, CTR9, CTSA,
CUL9, CUTC, CWC15, CWC25, CXXC1, CYB561D2, CYB5R4, CYP1A1, CYP20A1, CYP4V2, CYRIB, DCAF17, DCAKD, DCLRE1B, DCP1B, DCTN5, DCTN6, DCUN1D4, DCUN1D5, DDA1, DDOST, DDX10, DDX28, DDX42, DDX5,
DEDD, DERL1, DERL2, DET1, DGAT1, DHFR, DHX33, DHX35, DHX57, DHX8, DICER1, DICER1-AS1, DIS3L2, DLAT, DMAP1, DMXL1, DNAAF2, DNAAF4-CCPG1, DNAJA2, DNAJA3, DNAJC11, DNAJC14, DNAJC2, DNAJC25, DNAJC25-GNG10,
DNAJC5, DNAJC9, DNAL1, DNLZ, DPCD, DPH1, DPH2, DPH7, DPP8, DPP9, DRC3, DRC7, DRG1, DROSHA, DUS1L, DUS2, DUS3L, DUT, DYNC2I1, DYNC2I2, DYNLRB1, EBAG9, EBLN3P, ECPAS, ECSIT,
EEF1B2, EEFSEC, EFL1, EHMT1, EIF1, EIF1AD, EIF2A, EIF2AK1, EIF2B2, EIF2B3, EIF2S1, EIF3I, EIF3M, EIPR1, ELMOD2, ELOC, EMC4, EMC8, EME1, EMG1, EML6, ENOX2, ENTPD5, EP400P1, EPN1,
ERBB2, ERCC4, ERGIC3, ERH, ERI2, ERI3, ERLEC1, ERP44, ESCO2, ESRRA, EWSR1, EXD2, EXOC2, EXOC4, EXOSC4, EXTL2, EYA3, FAM114A2, FAM120C, FAM156A, FAM161B, FAM168B, FAM185A, FAM193B, FAN1,
FASTKD1, FBLN1, FBXL15, FBXL17, FBXL19, FBXL19-AS1, FBXO30, FBXO31, FBXO36, FBXO7, FBXW11, FBXW5, FCF1, FDPS, FEM1A, FIZ1, FKBP7, FKBPL, FOXJ3, FOXRED1, FRA10AC1, FRG1, FRS2, FRS3, FSD1L,
FTSJ3, FUBP3, FYRD1, G6PC3, G6PD, GABPA, GABPB1, GABPB1-IT1, GALNT2, GALNT4, GANAB, GAS5, GBE1, GCC2, GCN1, GDAP1, GEMIN2, GFM1, GFOD3P, GINS3, GLRX3, GLRX5, GLT8D1, GMEB2, GMNN,
GMPR2, GNPDA2, GOLGA1, GOLGA4, GOLGB1, GORASP1, GPATCH8, GPHN, GPR107, GPR108, GPS1, GPS2, GRPEL1, GSDMD, GSK3A, GSPT1, GTF2A2, GTF2F1, GTF2H2C, GTF2H2C_2, GTPBP2, GUSB, GUSBP11, H1-2, H1-4,
H2AC11, H2AC20, H2AC21, H2AC6, H2BC11, H2BC21, H2BC4, H2BC5, H3C12, H4C2, H4C3, HADHA, HADHB, HDGF, HEATR5A, HEATR6, HEXA, HEXD, HFM1, HIF1AN, HIGD2A, HIPK1, HIPK2, HMBOX1, HMGN4,
HMGXB3, HMGXB4, HNRNPUL2, HNRNPUL2-BSCL2, HPD, HSP90B1, HSPA5, HSPBP1, HSPD1, HSPE1, HSPE1-MOB4, HTRA2, HUS1, HYCC2, ICE1, IER3, IFFO1, IFNGR1, IFRD2, IFT172, IFT20, IFT70A, IFT70B, IGBP1, IK,
IKZF2, IMMT, IMPACT, ING4, INO80, INO80B, INO80B-WBP1, INTS1, INTS10, INTS4, INTS9, INVS, IPO4, IQCK, ISY1, ISY1-RAB43, ITFG2, JUNB, KARS1, KAT6B, KAT8, KATNA1, KATNB1, KCNAB2, KCNC4,
KCTD16, KDM4D, KDM5A, KDM8, KGD4, KHDC4, KIAA0319L, KIAA0825, KIF20A, KIF3B, KIF4A, KLHDC10, KLHL20, KLHL28, KMT5A, KRABD4, KRAS, KRIT1, KRR1, KRT10-AS1, LACTB, LAMTOR3, LAMTOR5, LARP4, LAS1L,
LASP1, LBX2, LCMT1, LEMD2, LETMD1, LIN37, LIN9, LINC00115, LINC00652, LINS1, LMAN1, LNP1, LPIN3, LPXN, LRGUK, LRIF1, LRP12, LRPPRC, LRRC1, LRRC47, LRRC58, LRRFIP2, LSM7, LUC7L2, LUZP6,
LYNX1, LYSMD1, LYSMD4, MACROH2A1, MAD2L1BP, MAF1, MAFG, MAGI2, MAGI2-AS3, MANBAL, MANEA, MAP1LC3B, MAP2K5, MAP3K11, MAP3K9, MAPKAP1, MARCHF5, MARS1, MASTL, MBD1, MBD5, MBTD1, MC1R, MCAT, MCRS1,
MDH1, MED15, MED19, MED26, MED8, MEIG1, METTL13, METTL17, METTL3, METTL8, METTL9, MFAP3, MFN2, MFSD11, MFSD8, MICOS10, MIEF1, MIGA1, MILIP, MINPP1, MIR1236, MIR1250, MIR148A, MIR21, MIR3175,
MIR3652, MIR3655, MIR4258, MIR4664, MIR4678, MIR4727, MIR4754, MIR4779, MIR636, MIR663A, MIS12, MITD1, MKKS, MLST8, MMADHC, MMUT, MOCS1, MORC2, MORN2, MRPL11, MRPL18, MRPL20, MRPL27, MRPL30, MRPL33,
MRPL36, MRPL4, MRPL43, MRPL53, MRPL58, MRPS10, MRPS15, MRPS16, MRPS18A, MRPS22, MRPS23, MRPS26, MRPS27, MRPS28, MSANTD4, MSH3, MTA1, MTCH1, MTFR1L, MTG2, MTIF2, MTPN, MTRF1, MTTP, MTX1,
MTX3, MVD, MYBBP1A, MYBL1, MYL6B, MZT1, N4BP2L2, NAA15, NAA20, NAA50, NACA, NACC1, NACC2, NCBP1, NCBP2, NCDN, NCKAP5L, NCLN, NCOR1, NDC1, NDUFA2, NDUFA5, NDUFB1, NDUFB3, NDUFB7,
NDUFC1, NDUFS1, NDUFS6, NDUFS7, NEAT1, NEDD8, NEDD8-MDP1, NEK2, NEK9, NEURL2, NFS1, NFXL1, NGEF, NHP2, NIPAL2, NME1, NME1-NME2, NME2, NME7, NMT1, NOA1, NOL7, NOLC1, NOP16, NPHP4,
NPRL2, NR2C1, NR2C2, NSL1, NSUN5, NTPCR, NUB1, NUCB1, NUDT21, NUDT5, NUDT6, NUP107, NUP155, NUP214, NUP37, NUP42, NUP88, NXPE3, OCIAD1, OGFOD1, OGFR, OPA1, ORC2, ORC3, ORC4,
ORMDL1, ORMDL3, OSBP, OSBPL11, OTUB1, OTUD5, OTUD6B, OTULIN, OVCA2, OXA1L, P4HB, PA2G4, PACRGL, PAK4, PALB2, PAM16, PAN2, PAPSS1, PARL, PARP2, PATZ1, PCBP1, PCBP1-AS1, PCBP2, PCCA,
PCNA, PCNX3, PDAP1, PDCD5, PDCD6, PDCD7, PDCL3, PDE12, PDE8A, PDF, PDPK1, PDPR, PDSS1, PDSS2, PDZD11, PEF1, PET117, PEX1, PEX12, PEX13, PEX14, PEX16, PEX2, PFKM, PGAM1,
PGAP3, PGD, PGGT1B, PHAX, PHB2, PHF12, PHF14, PHF5A, PHKA2, PHRF1, PI4K2A, PI4KA, PIGC, PIGL, PIK3CA, PIKFYVE, PILRB, PIN4, PKIG, PLA2G15, PLD3, PLEKHA3, PLEKHJ1, PMM2, PMPCB,
PMS1, PMS2, PMS2P1, PMS2P4, PNISR, PNKP, PNPLA4, POC1B, POC1B-GALNT4, POLD1, POLD3, POLDIP3, POLL, POLR1A, POLR2A, POLR2B, POLR2F, POLRMT, POMP, POMT1, POP5, PPIH, PPIL2, PPIL4, PPM1B,
PPP1R12B, PPP2R3C, PPP4R3A, PPRC1, PRDM16, PRDM4, PRICKLE4, PRIM1, PRKACA, PRMT1, PRORP, PRP4K, PRPF4, PRPF40A, PRPF6, PSD, PSEN1, PSMA5, PSMA6, PSMB1, PSMB4, PSMB7, PSMC5, PSMD14, PSMD2,
PSMD3, PSMD7, PSMD9, PSME2, PSMG4, PTAR1, PTBP1, PTCD1, PTCD2, PTCD3, PTDSS2, PTGR3, PTRH2, PUS1, PUS10, PYM1, QARS, QSOX2, RAB11A, RAB11FIP2, RAB17, RAB1A, RAB2A, RAB30, RAB5C,
RAB7A, RAD17, RAD23A, RAD51, RAD51AP2, RAD54L, RAF1, RALA, RALBP1, RAMAC, RANBP1, RANBP9, RANGAP1, RAP2C, RARS2, RASAL2, RASSF7, RBKS, RBM48, RBM6, RBM8A, RBMX2, RBSN, RCC1L, RCL1,
REV3L, REXO4, RFNG, RHBDD3, RHOA, RIC8B, RIF1, RNASEH1, RNASEH1-DT, RNF121, RNF20, RNF31, RNGTT, RNPS1, RNU11, RNU12, RNU4ATAC, RNU6ATAC, ROGDI, ROMO1, RPAIN, RPF1, RPL22, RPL23, RPL23AP53,
RPL27, RPL29, RPL3, RPL31, RPL32, RPL32P3, RPL34, RPL35, RPL37, RPL4, RPL41, RPLP2, RPPH1, RPRD1B, RPS14, RPS15A, RPS19, RPS20, RPS21, RPS25, RPS26, RPS3A, RPS4Y1, RPS5, RPS6KC1,
RRAS, RRBP1, RRS1, RSRC1, RTEL1, RTEL1-TNFRSF6B, RUVBL1, RWDD1, RWDD4, S100PBP, SACK1H, SAMD10, SAMM50, SAP18, SART1, SAXO2, SBNO2, SCAF1, SCAMP4, SCAND1, SCAND2P, SCAP, SCARNA13, SCFD1, SCLY,
SCNM1, SCRN2, SCRN3, SDHAF1, SDHB, SDHD, SDR39U1, SEC11A, SEC24C, SEC61B, SEH1L, SEL1L, SELENOI, SEMA3G, SENP1, SEPTIN1, SERP1, SETD4, SETDB1, SETDB2, SETX, SF3A2, SF3B4, SGSM2, SGTA,
SHARPIN, SHC1, SHPRH, SIGLEC8, SKA1, SKIC3, SKIC8, SLC11A2, SLC20A1, SLC20A2, SLC22A31, SLC25A10, SLC25A14, SLC25A17, SLC25A38, SLC25A53, SLC25A6, SLC30A7, SLC30A9, SLC34A3, SLC39A9, SLC4A1AP, SLC50A1, SLF1, SLIRP,
SMARCD2, SMCR8, SMIM26, SMYD5, SNAI3-AS1, SNAP29, SNHG10, SNIP1, SNORA21, SNORA52, SNORA7A, SNORA7B, SNORD16, SNORD18A, SNORD43, SNORD44, SNORD51, SNORD54, SNORD74, SNORD75, SNORD76, SNORD77, SNRNP200, SNRPA1, SNRPB2,
SNRPE, SNRPF, SNU13, SNX11, SNX18, SNX29, SOAT2, SOCS7, SORT1, SP140L, SP2, SPATA2, SPCS1, SPIRE2, SPPL2B, SRCAP, SRFBP1, SRP54, SRP72, SRPRA, SRSF2, SRSF4, SRSF6, SSBP1, STAG3L4,
STAM2, STK11, STK11IP, STOML2, STRADB, STX16, STX16-NPEPL1, STX18, STX18-AS1, SUCLG1, SUDS3, SUPT16H, SUPT4H1, SUPT5H, SUPT7L, SURF1, SURF2, SURF6, SWT1, SYNGR4, SYNJ2BP, SYNJ2BP-COX16, SYNRG, SYS1, SYS1-DBNDD2,
SZT2, TACC3, TAF1A, TAF2, TAF3, TAF5L, TAF6L, TAF9, TAOK3, TASOR2, TASP1, TATDN3, TBC1D14, TBC1D22A, TBCD, TBCEL, TBP, TBXAS1, TCEA1, TCOF1, TCP1, TCTA, TECPR1, TENT2, TERF2,
TERF2IP, TEX2, TFB2M, THADA, THAP1, THAP4, THBS3, THOC2, THOP1, THUMPD3, THYN1, TIAL1, TIGD6, TIMCC, TIMM17A, TIMM8B, TIMMDC1, TIPRL, TMA7, TMBIM4, TMCO1, TMED10, TMED7, TMED7-TICAM2, TMEM101,
TMEM11, TMEM127, TMEM129, TMEM131, TMEM134, TMEM143, TMEM161B, TMEM167B, TMEM186, TMEM198, TMEM198B, TMEM209, TMEM234, TMEM25, TMEM33, TMEM43, TMEM9B, TMUB2, TMX2, TMX2-CTNND1, TNFAIP1, TNFRSF10D, TNRC6A, TOGARAM1, TOM1L2,
TOMM22, TOMM40, TOMM7, TOMM70, TOP3A, TOPORS, TOR1A, TP53, TPD52L2, TPK1, TPRKB, TRAF3IP2-AS1, TRAK2, TRAPPC10, TRAPPC11, TRAPPC12, TRAPPC4, TRIM23, TRIM4, TRIM44, TRIP10, TRIP12, TRIP13, TRMT1, TRMT10A,
TRMT1L, TRMT2A, TSHZ1, TSHZ3, TSLIG3B, TSR1, TSR2, TSTD2, TTC12, TTC14, TTC17, TTC21A, TTC31, TTC9C, TTF1, TTI1, TTI2, TTLL1, TTLL12, TUG1, TULP2, TWF2, TXNDC11, TYMP, TYW5,
U2SURP, UBA6, UBA6-DT, UBE2G2, UBE2J2, UBE2Q2P1, UBE2T, UBE2W, UBE4A, UBL5, UBR2, UCK1, UFD1, UGGT1, UQCC1, UQCR10, URB2, UROS, USE1, USF1, USP16, USP22, USP37, USP38, USP5,
UTP18, UTP23, UTP4, VAMP4, VIRMA, VMP1, VPS13D, VPS26C, VPS28, VPS50, VPS54, VPS72, VRK2, WARS1, WDPCP, WDR12, WDR13, WDR25, WDR35, WDR37, WDR45B, WDR7, WDR74, WDR83OS, WIPF2,
WTAP, XRCC3, YAE1, YARS1, YIF1B, YIPF5, YKT6, YME1L1, ZBTB17, ZBTB26, ZBTB34, ZBTB37, ZBTB4, ZBTB40, ZBTB43, ZBTB6, ZC3H10, ZC3H15, ZCCHC9, ZDBF2, ZDHHC7, ZFP91, ZFP91-CNTF, ZFR, ZFYVE21,
ZGPAT, ZHX1, ZKSCAN5, ZMAT5, ZMIZ2, ZNF180, ZNF202, ZNF219, ZNF225, ZNF227, ZNF23, ZNF263, ZNF3, ZNF334, ZNF337, ZNF343, ZNF384, ZNF446, ZNF451, ZNF484, ZNF512B, ZNF513, ZNF524, ZNF528, ZNF567,
ZNF569, ZNF570, ZNF593, ZNF596, ZNF610, ZNF646, ZNF668, ZNF674, ZNF740, ZNF747, ZNF76, ZNF764, ZNF767P, ZNF770, ZNF780B, ZNF787, ZNF800, ZNF837, ZNF841, ZNHIT2, ZNHIT3, ZSWIM1, ZSWIM3, ZWILCH

Experiment (factor, cell type, genome): NR2C2 HEPG2 HG19
